# regulation of cell wall organization or biogenesis

Organism: Aspergillus nidulans FGSC A4
Source: Gene Ontology annotations
Aspect: biological process
Evidence codes: IBA biological aspect of ancestor; IEA electronic annotation

Any process that modulates the frequency, rate or extent of cell wall organization or biogenesis.

Genes annotated directly (1):
- ANIA_07576 (GTPase-activating protein LRG1): involved in, IEA

Genes annotated directly: involved in, IBA (6):
- ANIA_07783 (putative Rho guanyl nucleotide exchange factor)
- ANIA_00698 (SH3 domain protein)
- rom2 (putative Rho guanyl nucleotide exchange factor (Rom2))
- ANIA_02522 (uncharacterized protein)
- midA (putative cell wall protein)
- ANIA_01258 (uncharacterized protein)

Further genes annotated to more specific terms (8):
ANIA_04189, ANIA_05529, ANIA_07650, ANIA_08846, rho2, rhoA, sitA, ssdA

Identifier: GO:1903338
Synonyms: regulation of cell wall organisation or biogenesis; regulation of cell wall organization or biogenesis at cellular level; regulation of cellular cell wall organisation or biogenesis; regulation of cellular cell wall organization or biogenesis
Parent terms: is a regulation of cellular process
Regulates: regulates cell wall organization or biogenesis
Child terms with annotated genes: regulation of fungal-type cell wall biogenesis (3); regulation of fungal-type cell wall organization (5)
